Cell type: M2 macrophage, Pancreas, Pancreatic Cancer
Species: Mus musculus
Database: CellMarker 2.0
Cell Ontology: CL:0000890
Papers: Tumor-associated macrophage-secreted 14-3-3ζ signals via AXL to promote pancreatic cancer chemoresistance. Oncogene 2019 (PMID 30936462)
Tissue: Pancreas
Condition: Pancreatic Cancer

Marker genes (3):
- Cd163 (CD163 antigen): experiment (PMID 30936462)
- Mrc1 (mannose receptor, C type 1): reported as CD206; experiment (PMID 30936462)
- YM-1: experiment (PMID 30936462)
